Organism: Danio rerio
Source: FishEnrichr library Anatomy GeneRIF
Set type: genes linked to the term through PubMed papers that mention both

Genes (26):
mir133b, kiss1, fgf1a, pitx3, ppp1r14aa, nr4a2b, 192346, slc6a5, canx, lmx1bb, vipr2, csrp1a, smad3a, hoxb1a, cart4, grid2, tfap2a, etv5b, adcyap1a, phox2bb, col4a6, col4a5, smad3b, valopa, robo3,
cnr1

Gene list: medulla oblongata
